Organism: Homo sapiens
Source: Harmonizome dataset PFOCR Pathway Figure Associations 2024
Set type: pathway
Association: protein-pathway associations extracted from figures in published literature
Measurement: association by literature curation

Genes (10):
CASP1 GSDMD LYN STIM1 SKAP2 LTB HCK SYK NLRP3 FGR

Gene set: PMC11244889__F8
T3SS triggered LTB4 synthesis differs between neutrophils and macrophages (Pathway Figure Optical Character Recognition, )
Study: PMC11244889
Link: https://pfocr.wikipathways.org/figures/PMC11244889__F8.html
